Relations of Saccharomyces cerevisiae CLP1 in curated interaction databases, through Pathway Commons

CLP1 interacts with CCR4 (BioGRID) [PMID 29158339]; IMD2 (IntAct/BioGRID) [PMID 16429126]; IMD3 (IntAct) [PMID 16429126]; IMD4 (IntAct) [PMID 16429126]; PCF11 (IntAct/BioGRID) [PMID 10688190, 11283351, 11344258, 11689695, 11805826, 14690591 and 11 more]; RPL13A (IntAct) [PMID 16429126]; SSA1 (IntAct) [PMID 16429126]; SSA2 (IntAct) [PMID 16429126]; SSU72 (IntAct/BioGRID) [PMID 16429126, 21993299].
CLP1 is in a complex with HRP1 (IntAct) [PMID 14681455]; PCF11 (IntAct) [PMID 14681455].